# abnormal male reproductive system morphology

Organism: Rattus norvegicus
Source: Rat Genome Database, Mammalian Phenotype annotations

any structural anomaly of the organs associated with producing offspring in the sex that produces spermatozoa

Genes whose perturbation gives this phenotype (1):
- Esr1 (estrogen receptor 1): PMID:24506075

Further genes annotated to more specific terms (17):
Nkx3-1, Cftr, Atm, Fmr1, Dnd1, Edaradd, Ahr, Adamts16, Bckdk, Tp53, Sbf1, Bscl2, Dhh, Mecp2, Brca2, Wwox, Spata22

Identifier: MP:0001145
Parent terms: is a abnormal reproductive system morphology
Child terms with annotated genes: abnormal male genitalia morphology (18)
